RK-20448
Homo sapiens, Probes & Drugs

Targets (8):
- SRC (SRC proto-oncogene, non-receptor tyrosine kinase): biochemical pActivity 7.38
- BLK (BLK proto-oncogene, Src family tyrosine kinase): biochemical pActivity 7.34
- CSK (C-terminal Src kinase): biochemical pActivity 7.39
- TEK (TEK receptor tyrosine kinase): biochemical pActivity 6.6
- FYN (FYN proto-oncogene, Src family tyrosine kinase): biochemical pActivity 7.23
- LYN (LYN proto-oncogene, Src family tyrosine kinase): biochemical pActivity 7.54
- KDR (kinase insert domain receptor): biochemical pActivity 5.92
- LCK (LCK proto-oncogene, Src family tyrosine kinase): biochemical pActivity 7.82
